Organism: Homo sapiens
Source: ChEA3 tissue library, cervix
Content: genes co-expressed with the factor in samples of this tissue

Co-expressed genes (300):
DLX2, TMUB1, BCL2L12, NPAS1, PRR7, POLR2E, CITED2, AC145212.2, ID3, FAM222A, ISL2, TEAD4, CITED1, GPR3, GDF1, TSEN34, PRMT1, RBPMS2, IMPDH1, UBE2M, ZNF837, CDC34, WDR18, CTU1, TRIM28,
MCAT, LRRC73, PRR36, PCGF2, POMGNT2, AKT1S1, C19orf73, CBARP, TMEM88, PTBP1, FZD9, MPND, U2AF2, PEMT, HOXC9, RUVBL2, MNX1, NME4, HOXC6, TMCC2, CCDC137, FAM174C, TCF3, PARD6A, SGTA,
CACTIN, NICOL1, CNOT3, ZNF296, NUP62, MRPS34, NRGN, CERS1, SLC25A22, THAP4, MLF2, PDXP, DNAAF5, ZNF787, PYCR1, CARM1, CTRL, PDF, TUSC2, TUFM, BCAT2, MRPL28, MRPS12, SNAPC2, RRP9,
TIMM13, EPOP, ADAM11, DDX54, SH2B2, C19orf81, NR2F6, ADAT3, FBXL16, FBXL14, MRPL12, STX10, CTU2, PAFAH1B3, COL26A1, UBTF, MRPL4, ADM5, CCNE1, CACNA2D2, HSPBP1, TMEM160, CBX8, TCEA2, KHSRP,
ZNF628, CH507-9B2.5, ASPNAT, SLC25A39, CTXN1, DOHH, MAGEA5P, CHRNA4, DDA1, MPV17L2, RHBDL1, RNF187, NOC2L, XXBAC-BPG32J3.22, NPRL3, ABCD1, SF3A1, MRPL23, TAF6, CKB, DIRAS1, ADRM1, ZNF48, BCORL1, PHLPP1,
TRAP1, EMC6, ITPKA, PRCC, PELP1, ANKRD13B, CASKIN1, B4GALT2, NACC1, JPT1, CDR2L, ENTREP3, EXOSC4, SOX18, TMEM259, HRH3, NSMF, AMH, EFNA2, SLC25A10, KCNQ4, PPP2R5D, ADISSP, BBLN, ASPHD1,
MYO1C, AC112497.1, CHERP, GADD45GIP1, ZIC2, CHCHD6, SNRPA, ZNF280A, FIZ1, SLX9, UBE2S, AIFM1, SOX12, RTN4R, HOXC8, MAGEA3, MAP1S, TMEM151B, AC129492.1, GP1BB, METTL26, PGAM5, SRM, AC018755.16, RNF126,
DCXR, MAP3K14, MLST8, ZNF579, MDH2, PLPPR2, NOC4L, ZC3H18, MRPL38, CCDC92B, MIF, RAB34, IRF2BP1, RPUSD1, DKKL1, PFN1, TLX3, DUX4L19, CCDC124, SPACDR, WASF1, TSR3, CSPG5, RAC3, FAM171A2,
CDIP1, LHX2, ZNF777, FBLL1, RPL18, FBXL15, HMOX1, FGFRL1, CCNO, ETV2, TMEM161A, EMD, PIH1D1, MAGEA6, ELOF1, TXNL4A, IDH3G, SDF2L1, ERF, SAC3D1, BYSL, SLC39A3, TRABD, TRAF7, ZNF581,
ATP6V0C, GJC2, TMEM86B, LIN7B, PTOV1, RP11-763B22.7, PIERCE1, FAM222B, PPAN, ZNF653, GCAT, MBD6, LONP1, RANBP3, DCAF15, DRD5P2, SYN1, CILP2, ATG4D, P2RY11, ENDOG, CCT7P2, STRN4, PPFIA3, SLC8A2,
PHOSPHO1, MRPL34, MAGEB6, LRRC53, MRPL41, FKBP8, ZNRF2P1, NKAIN1P1, RRP1, UBALD1, SCGB3A2, MON1A, ARHGDIA, SF3A2, NT5DC2, NKX2-5, CAMKV, DASS-161H22.6, REPIN1, ATP5MF-PTCD1, GSK3A, TOMM40, GPS1, MRPS26, WBP11,
POLR2L, RP11-80H5.5, CBX4, SCYL1, PUF60, NTHL1, NKX2-8, SRRT, PTGES2, RHBDD2, CYP26A1, CH17-13I23.1, CLPP, DDX49, NME1, ZNF384, STRA13, CEND1, LDHBP3, GET3, MADCAM1, MRPL54, SAMD1, INTS15, DRD4

Transcription factor: GBX2 (gastrulation brain homeobox 2)
